# Hemochromatosis type 3

Organism: Homo sapiens
Source: Enrichr library Rare Diseases AutoRIF Gene Lists
Set type: genes associated with a disease
Resource: https://amp.pharm.mssm.edu/geneshot/

Genes (148):
- ABO (ABO, alpha 1-3-N-acetylgalactosaminyltransferase and alpha 1-3-galactosyltransferase)
- ACVR2A (activin A receptor type 2A)
- ACVR2B (activin A receptor type 2B)
- AGA (aspartylglucosaminidase)
- AGT (angiotensinogen)
- ALAD (aminolevulinate dehydratase)
- ALAS2 (5'-aminolevulinate synthase 2)
- ANG (angiogenin)
- ANKAR (ankyrin and armadillo repeat containing)
- APOE (apolipoprotein E)
- APP (amyloid beta precursor protein)
- ATP7B (ATPase copper transporting beta)
- BAX (BCL2 associated X, apoptosis regulator)
- BCS1L (BCS1 ubiquinol-cytochrome c reductase complex chaperone)
- BIRC5 (baculoviral IAP repeat containing 5)
- BMP6 (bone morphogenetic protein 6)
- BMPR1A (bone morphogenetic protein receptor type 1A)
- BMPR2 (bone morphogenetic protein receptor type 2)
- BRCA1 (BRCA1 DNA repair associated)
- BTF3 (basic transcription factor 3)
- C2 (complement C2)
- CA2 (carbonic anhydrase 2)
- CACNA1D (calcium voltage-gated channel subunit alpha1 D)
- CAD (carbamoyl-phosphate synthetase 2, aspartate transcarbamylase, and dihydroorotase)
- CASP3 (caspase 3)
- CAV1 (caveolin 1)
- CBLIF (cobalamin binding intrinsic factor)
- CCL4 (C-C motif chemokine ligand 4)
- CCR5 (C-C motif chemokine receptor 5)
- CD14 (CD14 molecule)
- CDA (cytidine deaminase)
- CFTR (CF transmembrane conductance regulator)
- COL3A1 (collagen type III alpha 1 chain)
- COL5A2 (collagen type V alpha 2 chain)
- COMT (catechol-O-methyltransferase)
- CREB3L3 (cAMP responsive element binding protein 3 like 3)
- CRP (C-reactive protein)
- CTNS (cystinosin, lysosomal cystine transporter)
- CYBRD1 (cytochrome b reductase 1)
- CYP46A1 (cytochrome P450 family 46 subfamily A member 1)
- DAO (D-amino acid oxidase)
- DMRT1 (doublesex and mab-3 related transcription factor 1)
- ELMO1 (engulfment and cell motility 1)
- EMB (embigin)
- EPO (erythropoietin)
- EPOR (erythropoietin receptor)
- F2 (coagulation factor II, thrombin)
- FBN1 (fibrillin 1)
- FER (FER tyrosine kinase)
- FTH1 (ferritin heavy chain 1)
- FXN (frataxin)
- GAA (alpha glucosidase)
- GAPDH (glyceraldehyde-3-phosphate dehydrogenase)
- GDA (guanine deaminase)
- GLI1 (GLI family zinc finger 1)
- GLS (glutaminase)
- GPI (glucose-6-phosphate isomerase)
- GSK3B (glycogen synthase kinase 3 beta)
- GSTP1 (glutathione S-transferase pi 1)
- GULP1 (GULP PTB domain containing engulfment adaptor 1)
- HAMP (hepcidin antimicrobial peptide)
- HBA1 (hemoglobin subunit alpha 1)
- HEPH (hephaestin)
- HFE (homeostatic iron regulator)
- HIBCH (3-hydroxyisobutyryl-CoA hydrolase)
- HIF1A (hypoxia inducible factor 1 subunit alpha)
- HJV (hemojuvelin BMP co-receptor)
- HLA-A (major histocompatibility complex, class I, A)
- HLA-B (major histocompatibility complex, class I, B)
- HLA-DQB1 (major histocompatibility complex, class II, DQ beta 1)
- HLA-DRB1 (major histocompatibility complex, class II, DR beta 1)
- HLA-H (major histocompatibility complex, class I, H (pseudogene))
- HMOX1 (heme oxygenase 1)
- HP (haptoglobin)
- HPX (hemopexin)
- INPP1 (inositol polyphosphate-1-phosphatase)
- INSC (INSC spindle orientation adaptor protein)
- ITCH (itchy E3 ubiquitin protein ligase)
- KAT2A (lysine acetyltransferase 2A)
- KRT8 (keratin 8)
- MBD5 (methyl-CpG binding domain protein 5)
- MECP2 (methyl-CpG binding protein 2)
- MFSD6 (major facilitator superfamily domain containing 6)
- MMP9 (matrix metallopeptidase 9)
- MMUT (methylmalonyl-CoA mutase)
- MPO (myeloperoxidase)
- MSTN (myostatin)
- MTHFR (methylenetetrahydrofolate reductase)
- MUC1 (mucin 1, cell surface associated)
- NAB1 (NGFI-A binding protein 1)
- NODAL (nodal growth differentiation factor)
- NPC1 (NPC intracellular cholesterol transporter 1)
- NPC1L1 (NPC1 like intracellular cholesterol transporter 1)
- ORMDL1 (ORMDL sphingolipid biosynthesis regulator 1)
- OSGEPL1 (O-sialoglycoprotein endopeptidase like 1)
- PANK2 (pantothenate kinase 2)
- PCSK7 (proprotein convertase subtilisin/kexin type 7)
- PIGA (phosphatidylinositol glycan anchor biosynthesis class A)
- PIP (prolactin induced protein)
- PMS1 (PMS1 homolog 1, mismatch repair system component)
- PNPLA3 (patatin like domain 3, 1-acylglycerol-3-phosphate O-acyltransferase)
- PRNP (prion protein (Kanno blood group))
- PROCR (protein C receptor)
- PTH (parathyroid hormone)
- PTN (pleiotrophin)
- RAN (RAN, member RAS oncogene family)
- RET (ret proto-oncogene)
- RO60 (Ro60, Y RNA binding protein)
- RPE (ribulose-5-phosphate-3-epimerase)
- RUNX2 (RUNX family transcription factor 2)
- SERPINA1 (serpin family A member 1)
- SLC11A2 (solute carrier family 11 member 2)
- SLC12A3 (solute carrier family 12 member 3)
- SLC39A1 (solute carrier family 39 member 1)
- SLC40A1 (solute carrier family 40 member 1)
- SLC46A1 (solute carrier family 46 member 1)
- SLC5A8 (solute carrier family 5 member 8)
- SLC6A14 (solute carrier family 6 member 14)
- SLC9A2 (solute carrier family 9 member A2)
- SLC9A3 (solute carrier family 9 member A3)
- SMAD1 (SMAD family member 1)
- SMAD2 (SMAD family member 2)
- SMAD5 (SMAD family member 5)
- SOCS3 (suppressor of cytokine signaling 3)
- SOD1 (superoxide dismutase 1)
- SPINK1 (serine peptidase inhibitor Kazal type 1)
- STAT1 (signal transducer and activator of transcription 1)
- STAT3 (signal transducer and activator of transcription 3)
- STAT4 (signal transducer and activator of transcription 4)
- TERF2 (telomeric repeat binding factor 2)
- TF (transferrin)
- TFR2 (transferrin receptor 2)
- TFRC (transferrin receptor)
- TGFB1 (transforming growth factor beta 1)
- TGFBR1 (transforming growth factor beta receptor 1)
- TGFBR2 (transforming growth factor beta receptor 2)
- TIMP1 (TIMP metallopeptidase inhibitor 1)
- TIMP3 (TIMP metallopeptidase inhibitor 3)
- TMPRSS6 (transmembrane serine protease 6)
- TNF (tumor necrosis factor)
- TRIM38 (tripartite motif containing 38)
- TYR (tyrosinase)
- UBE2D1 (ubiquitin conjugating enzyme E2 D1)
- UNC13D (unc-13 homolog D)
- UROD (uroporphyrinogen decarboxylase)
- VDR (vitamin D receptor)
- WNT5A (Wnt family member 5A)
- XBP1 (X-box binding protein 1)
